Organism: Candida tropicalis MYA-3404
Source: Gene Ontology annotations
Aspect: biological process
Evidence codes: IEA electronic annotation

Genes annotated directly (1):
- TRR1 (thioredoxin-disulfide reductase): acts upstream of or within, IEA

Further genes annotated to more specific terms (4):
CTRG_01413, GSH2, GCS1, PRO2

GO term: stress response to metal ion
Any process that results in a change in state or activity of a cell or an organism (in terms of movement, secretion, enzyme production, gene expression, etc.) as a result of a disturbance in organismal or cellular homeostasis caused by a metal ion stimulus.
Identifier: GO:0097501
Synonyms: response to metal ion stress
Parent terms: is a response to stress; is a response to metal ion
Child terms with annotated genes: stress response to cadmium ion (3); stress response to zinc ion (1)
